Organism: Rattus norvegicus
Source: Alliance of Genome Resources disease annotations
Evidence codes: IEA electronic annotation

Associated genes (3):
- Rps10 (ribosomal protein S10): implicated via orthology, IEA based on RPS10 (Hsa)
- Rps10-ps21 (ribosomal protein S10, pseudogene 21): implicated via orthology, IEA based on RPS10 (Hsa)
- Rps10l1 (ribosomal protein S10-like 1): implicated via orthology, IEA based on RPS10 (Hsa)

Disease: Diamond-Blackfan anemia 9
A Diamond-Blackfan anemia that has material basis in heterozygous mutation in the RPS10 gene on chromosome 6p21.31.
Identifier: DOID:0111884
Synonyms: DBA9; RPS10-related Diamond-Blackfan anemia
Parent terms: is a autosomal dominant disease; is a Diamond-Blackfan anemia
